# Mesenchymal cell, Liver

Organism: Mus musculus
Source: CellMarker 2.0
Tissue: Liver
Condition: normal

Marker genes (9):
- Adamtsl2 (ADAMTS-like 2): experiment (PMID 31722201)
- CD298: experiment (PMID 35278227)
- Eng (endoglin): reported as CD105; experiment (PMID 35278227)
- Lhx2 (LIM homeobox protein 2): experiment (PMID 31722201)
- Ly6a (lymphocyte antigen 6 family member A): reported as Sca-1; experiment (PMID 35278227)
- Ngfr (nerve growth factor receptor (TNFR superfamily, member 16)): experiment (PMID 31722201)
- Rbms3 (RNA binding motif, single stranded interacting protein): experiment (PMID 33883145)
- Tshz2 (teashirt zinc finger family member 2): experiment (PMID 33883145)
- Vim (vimentin): experiment (PMID 35278227)

Cell Ontology: CL:0008019
Papers: Single-Cell Transcriptomics Uncovers Zonation of Function in the Mesenchyme during Liver Fibrosis. Cell reports 2019 (PMID 31722201) | XYZeq: Spatially resolved single-cell RNA sequencing reveals expression heterogeneity in the tumor microenvironment. Science advances 2021 (PMID 33883145) | Portal Fibroblast with mesenchymal stem cell features form a reservoir of proliferative myoFibroblast in liver fibrosis. Hepatology (Baltimore, Md.) 2022 (PMID 35278227)
